Set: Exanthema
Species: Homo sapiens
Database: Harmonizome dataset CTD Gene-Disease Associations
Link: http://ctdbase.org/detail.go?type=disease&acc=MESH:D005076
Set type: disease
Association: gene-disease associations by manual literature curation
Measurement: association by literature curation

Genes (2259):
HLA-B, MVK, C1QA, CASP3, TNF, CYP3A4, IL6, IL1B, BCL2, BAX, FAS, IFNG, RELA, CCL2, NOS2, CXCL8, ABCB1, CDKN1A, IL10, TP53, FOS, NFKB1, CAT, TGFB1, VEGFA,
DDIT3, ICAM1, PTGS2, ABCC2, IL4, ABCB11, MPO, JUN, HMOX1, BCL2L1, MAPK3, AKT1, MAPK1, GSTP1, CASP9, CCND1, MMP9, ALB, CASP8, TIMP1, VCAM1, CYP2C9, EDN1, ABCC4, MYC,
IL1A, CDKN1B, SLC22A2, STAT3, NFKBIA, MMP2, SOD2, ABCC3, IL2, SLC22A7, TNFRSF10B, DUSP1, SLC22A1, ATF3, F3, COL1A1, EGFR, RB1, PARP1, GSTM1, IGF1, ABCC1, CYP2B6, PCNA, MAPK8,
NR3C1, SERPINE1, AGT, EGR1, CXCL1, TNFSF10, SPP1, CYP1A2, BDNF, BIRC5, LCN2, CLU, SOD1, CFLAR, GCLM, CDK2, CCNB1, CYP1A1, PPARG, CYP2C19, REN, VIM, GADD45A, FASLG, CDK1,
MCL1, CCNA2, HSPA5, GSK3B, CTNNB1, NOS3, ABCG2, CDK4, CDH1, EIF4EBP1, CXCL10, CYCS, XBP1, CCL5, HSPD1, CCL3, SLC22A8, KCNH2, BCL2L11, SLC22A6, ASNS, ALDH1A1, DHFR, LEP, CCND3,
MAPK14, S100A9, AIFM1, S100A4, EDNRB, HSPA1B, UGT1A1, H2AX, G6PD, PLA2G4A, NUPR1, TYMS, CYP1B1, BID, NR1I2, PTGS1, S100A8, UGT2B17, INHBE, CTSB, NQO1, ATF4, UGT1A6, CYP2D6, GSTT1,
CXCL2, FN1, CSF2, MMP3, SLC22A5, CASP7, HSPB1, CDK7, GCLC, CCNE1, KLF4, NPPA, EGF, CCND2, TIMP3, IGFBP3, CEBPB, TRIB3, NFE2L2, THBS1, XIAP, TNFRSF1A, C3, GSR, CD44,
CRP, HSPA1A, COL1A2, PPP1R15A, NPY, GPX3, ME1, BAK1, APOE, CYP2E1, F2, CALR, SGK1, GSTA2, ATP2A2, BNIP3, HERPUD1, TNFAIP3, UBE2C, HMGCS1, LDLR, ANXA2, IL12B, NGF, CAMK2A,
HMGCS2, PGD, CYP3A5, ETS2, HSPA8, HIF1A, RPS6KB1, SLC22A3, CAMK4, RRM2, CCN2, LHB, SRXN1, HSP90AA1, PLAT, GDF15, CP, MTHFD2, EGR2, TYMP, STAT1, KCNK1, DEPP1, MMP13, TSC22D3,
PLIN2, ODC1, BTG2, IFRD1, NOX4, DNAJB9, UCP1, APP, ID2, BBC3, HPGD, ADM, FSHB, CDC25A, EEF2, SCD, IGF1R, MKI67, TIMP2, FABP1, SLC7A11, CREB1, SRGN, HMGB1, SLC2A3,
TAGLN, CD36, CCN1, GAPDH, CCNB2, CX3CL1, CYP2C8, AVP, COL3A1, IL13, MCM5, SLC3A2, DNAJA1, TGFB2, NR1I3, G6PC1, TXNRD1, NFKBIZ, CES2, SELP, RPS6, UGT1A3, PCK1, KDR, CEBPD,
PPARA, NDUFS2, ABCA1, BIRC3, IL12A, MDM2, GSN, IGFBP1, CASP6, CCR5, FASN, CPT1A, TAC1, CITED2, UGT1A8, NRP1, CYBB, RAC1, LMNA, DPYD, ASL, DDIT4, AKT2, MMP1, GADD45B,
JUNB, SQSTM1, RHOB, FMO1, RELN, ALAS2, HAVCR1, IL18, TOP2A, IL5, F2R, BAD, MAPK9, ANGPTL4, NR1D1, CDA, ACSL6, KRT8, AQP3, FOSB, FKBP5, RTN4, ANXA1, PRL, CTSL,
MGST1, UGT1A9, CDK5, ATF5, MARCKS, FDFT1, ARL6IP5, SLCO2B1, CEACAM1, BAG3, INSIG1, BRCA1, HRAS, DRD1, TJP1, LOX, NR4A1, DCXR, MT1A, VCL, MT2A, ADRB2, PPARD, CRYAB, ADIPOQ,
BRAF, TPD52, UNG, CCNG2, PDGFRB, GHR, ATP1A1, PDGFB, PIR, PRC1, DBT, OGT, CFD, SRC, GSTM3, CHEK1, ENPP2, LPL, CD74, GSTA1, HMGB2, INS, PRKCB, ACTB, ITGB1,
GPX1, POR, CD151, CAV1, POMC, ANXA4, ADRB1, ARG2, ITGB5, CALB1, WIPI1, BCL6, S100A10, SLC19A1, ACTA2, MSMO1, ANXA5, SERPING1, CTSD, PECAM1, NPPB, PON1, PLTP, PTPRC, MAP2K2,
NFE2L1, TUBA1A, CAPN2, TLR4, CRH, ABCC5, CYB5A, IRS1, PRKCD, GSTZ1, GAMT, DUSP10, FOSL2, CASP1, XDH, AR, HMGCR, TFAP2A, SLC16A1, CD47, DKK1, FGF2, DRD2, GATA3, OAT,
GSTO1, POU2F1, LYN, COL6A3, ECH1, IRF1, PHLDA2, PDCD4, PSAT1, CDKN2C, IGFBP5, NR0B2, SLC7A5, DNAJB4, NR3C2, TENT5C, STAR, MTOR, TEX261, ECI1, MYH7, JUND, LAMC2, LGALS3, SHMT1,
RAMP2, SPON1, PDPK1, HBEGF, SERPINB2, VLDLR, DHCR24, AKR1C2, E2F1, PRKCA, UGT2B7, SLCO2A1, HELLS, CKM, TGIF1, HGF, HSF1, ARG1, NT5E, MCM7, ACTA1, PDLIM7, PIGA, TNFSF11, GLUL,
PKM, CA2, STMN1, KPNA2, ISG15, SARS1, TF, PMAIP1, SCARB1, CD14, AKR7A3, CREM, BHLHE40, SELL, HSD11B2, EPO, FOXO1, IL2RA, INA, ERRFI1, PTGIS, BACH1, CYBA, ATF2, MGP,
APOA1, PTEN, ELF3, ARHGEF3, YARS1, PAK2, TUBB, DUSP6, MCM2, PDIA4, ABCC6, CCNG1, TLR2, SLC12A3, AKR1C1, BIRC2, LMNB1, LMCD1, ASS1, NINJ1, NME1, CPSF6, TXN, EIF2AK3, NGFR,
BNIP3L, RAD50, EPHX1, SLC67A1, MAP1LC3B, HSP90AB1, A2M, CBR1, GFAP, UBE2I, BUB3, TFRC, CD52, C1R, DNAJB1, INHBA, C1S, EIF4E, SREBF1, PSMB4, SERPINA3, GNAI2, BDKRB1, PLCG1, ALDOC,
ALAS1, CCNE2, PDCD5, FZD4, IRF6, GPNMB, SLC20A1, GEM, LCK, CSNK2A1, ACIN1, BACE1, QPRT, ACHE, PPARGC1A, CTH, PTPN11, MVP, TEK, BMP4, RAF1, PLLP, ITGA2, NAP1L1, SLC22A4,
FOXO3, SAT1, CCL4, PKLR, GRIA3, NR2F2, SERPINH1, S1PR1, HADH, SFXN1, CD4, GZMA, MUC1, SNCA, SCNN1A, PDGFA, SPARC, MAP2K6, S100A11, ECHS1, CXCR4, TTR, GSTM2, CALCA, CRIP1,
CMBL, CARS1, GSTA3, PIK3R1, CDK6, BUB1B, SLC44A1, NFKBIE, BASP1, PLA1A, MGMT, TTK, MAP2K1, HSD11B1, DDC, STAT5B, CSAD, DNAJA2, EGR3, LPIN1, VCAN, FGF1, CXCL5, CYP17A1, GLDC,
RRAS2, RBPMS, ZEB1, POU5F1, RAD51, AKAP12, SLC23A2, NBN, CUBN, PPP3CA, SLC27A2, UCP2, APAF1, GPX2, SULT1A1, FGB, SMAD2, CKB, PDE4B, F8, EPHX2, PER1, RBL2, BTG1, SLC1A2,
AKR1C3, ID3, G0S2, SPON2, APOA4, ATP6V1A, ENPP1, IRF9, GOT2, KNG1, GJA1, CDC6, CHUK, FBN1, EIF5, APOB, TGM2, PTGR1, B2M, CPN1, PSMD8, MAP3K12, TJP3, ACOT4, CALD1,
PRMT1, IFITM1, PRDX1, VWF, RRM1, UBC, TKT, FGA, NAMPT, SLC10A1, ACSL1, CTSH, SDC4, TUBB3, EIF2A, FDPS, FAM107A, THRA, EIF2S1, STIP1, UGCG, GAL, WEE1, LIPC, MTUS1,
GRB10, TCF19, ADK, HSPE1, PFKFB3, F12, MT1G, PSMA1, NR2F1, PCK2, TNFRSF12A, CEBPA, NPTXR, COX6A1, SLC47A1, NUDT4, PSMB3, FAT1, GUCY1B1, TMEM97, KLF5, PRLR, FGFR1, ADAMTS1, AIF1L,
SLC6A18, TK1, TAT, HSD17B2, CD9, CLIC4, SNAI2, TANK, GNAS, PDIA3, RXRA, IGFBP4, ACAA2, ATF6, SIRT1, NCOA3, PSMA4, MAOA, HSP90B1, COMT, IL11, DUSP5, PLG, PLCL1, ABCB4,
SOD3, SGK2, EZR, IL33R, TAFA5, PPP1R1B, NAT2, AREG, IL1R1, GPER1, SLC39A8, GGH, DTYMK, NDUFB3, PDK4, THRB, PRDX2, SESN2, NFIL3, BMAL1, IL33, IL23A, KLF6, ACY1, H4C3,
DAPK3, ATP5F1E, ATP5F1D, TCF3, SLC22A9, SDCBP, ARHGEF7, PPP1CB, P4HB, GRN, PER2, SLC30A1, GJB1, MIF, AKR1B1, CDC42, PLEKHG1, CREBBP, FANCL, VGF, RGCC, SLC13A2, MMUT, FXYD5, HPCAL1,
MEOX2, ARID1A, PDK1, MAP2K3, SERPINE2, TNNI3, NUCLEOLIN, PTP4A1, MSH2, SLC2A1, DCN, HSD17B4, JAK1, SLC5A5, SP1, LEPR, DPP4, HSPA1L, MYBL2, CLPX, PRODH2, RALGPS2, TMEM98, CDKN2A, ATP5F1B,
HSPA9, ACACB, BCAT1, ACO2, GPT, PIM1, TGFBR2, ARHGEF19, PRELID3B, PSMB6, GARS1, AK3, LGALS8, FSCN1, UGT1A4, MAFF, TNFAIP6, MGLL, ADSS2, MYADM, CMTM6, TK2, RGS2, PPIB, COL6A2,
SLC7A7, NET1, CBL, SLC46A1, ADIPOR2, YWHAE, DBP, CYB5R3, PRKCE, CDKN3, CYP26A1, TSPO, PENK, IL15, DECR1, MKNK2, UQCR11, MAP4K4, DNASE1, TPM2, RHPN2, SLC15A1, RRAGD, NFIC, CYP27A1,
CDC25B, TNFRSF11B, OLR1, ACAT1, IGFBP2, DIABLO, ENC1, GRK5, OTC, ANK3, ARHGDIB, FOSL1, RHOA, CYP24A1, FADS2, C1QB, TCEA3, PURA, EIF4G3, TSPAN4, HDAC1, SLC6A4, NTRK2, UGT1A10, SERINC3,
SHMT2, PGM1, DBN1, BCAR3, RORA, GAD1, ALDH2, TGFA, TAP1, THNSL2, RND3, ZWINT, TYK2, DNAJB5, LZTFL1, PCCB, RPSA, CAPN1, FSTL1, PCDH7, LSP1, ACACA, SELENOP, CD86, PROS1,
SLC29A1, ALOX5AP, E2F8, ALDOA, MT1F, PSMA5, GPAT3, ESD, DPYSL2, ASPA, PDLIM1, PLAU, ATP5F1C, NAT1, SH3GLB1, CCAR1, BCL6B, GMDS, PDGFRA, RETREG1, DTX4, ALDH6A1, KITLG, MAF, GH1,
HPRT1, ATG4B, PLCXD1, LSS, ITPR1, LOXL1, TP53INP1, IER3, FOXQ1, GBE1, EIF4A2, COL18A1, FKBP4, GBP2, VAV2, KIF3A, SDHC, GRB7, RGS4, ITGAM, TXNIP, PHYH, LOXL2, EIF4A1, NEDD9,
LITAF, CHAC1, AURKA, ACADM, GRIN2A, GSS, IL3RA, SLC4A4, BCL2L2, SMC4, RRM2B, TDO2, CSRP3, RAB31, INPP1, TDRD7, GNAT1, TBX21, NDUFS8, ARHGAP5, CCL11, CDH2, GPAM, AFP, CDKN1C,
CFI, JUP, DNAJB6, TNFAIP8, IER5, ZBTB16, FMO2, IL1RN, TGOLN2, CD81, ANK1, RHOBTB3, GRIA1, KIFC2, TCEA1, PLSCR1, YTHDF2, SLC7A2, RPS19, AGA, ATG5, ITGB2, EMP1, FADS1, MAP3K1,
CENPF, CASP4, SLC1A1, VDR, MAP7, PPP1R2, HEXA, HGD, GNAI3, LAMB3, BTG3, YWHAG, LGALS3BP, TRAF2, PLK4, NQO2, RBM3, ALPL, NDRG1, RXRG, SPHK1, FYN, SELE, FOXP1, TOB1,
ASF1B, AKR1D1, MICA, UGDH, TBC1D15, MME, NDUFA5, NAB1, STXBP1, BMI1, PCP4L1, TPM1, CYP8B1, TMPO, CD68, TPM3, TRADD, FBLN1, SRM, IKBKB, ATP7B, ABCG1, SERPINC1, BRIP1, BRD2,
GALM, LYPLA1, ZAP70, KRT23, LHFPL6, AACS, COX7B, MYOF, SDF2L1, COL5A2, KYNU, GRIA2, SLC28A1, COX11, NDUFA9, MEP1B, UNC119, PLAUR, GADD45G, DFFA, APCS, SLC12A1, HNRNPAB, SLC6A12, NTSR1,
KIT, SOCS2, KRAS, CALM1, PSMB9, CDT1, ADH4, SDAD1, OSBPL8, RCOR1, KCTD12, REEP6, TPMT, OAS1, BST2, EEF1A1, PHGDH, FGFR3, IDH1, ASAH1, CKS1B, TNFSF9, S100P, BUB1, NCF2,
GUSB, PMP22, CSF1, CYP11A1, CCL20, CASP2, TSLP, SPTLC2, CCNH, DHRS7, SLC25A3, CFH, HTATIP2, STAT6, CA3, TFPI2, SLC25A4, UCHL1, CD38, LTF, MT-CO1, TTC23, RASGRP2, APBB1IP, MYL4,
DENND5A, PHKA2, MAST3, ALDH3A1, MFGE8, BSCL2, CAVIN2, RRAS, PTPRG, PPM1A, PPP2R2A, ELOVL3, UGT1A7, BCL3, RFC3, SLC1A4, ACE, GRIN1, GABRA1, OGG1, LDHA, FABP5, SLC6A20, MXRA7, PHF1,
NFX1, CYFIP2, RNASEH2A, PRKD3, GRINA, DMAC2L, UBE2B, BAAT, CACNA1A, LMO7, UGP2, GFRA2, RHOQ, PCOLCE, RSRP1, PELI1, EFNB1, CHRNA4, NR5A2, ECE1, AK4, ERP29, PPP1R12A, ARRDC3, PARK7,
SLPI, HNRNPA2B1, GSTK1, MAOB, TRMT44, EGFL6, SOCS7, RBL1, PPAT, USP14, BBOX1, RORC, ABHD2, MMD, IQGAP2, EIF4B, GBP1, MPC2, ERP44, KIFAP3, EFNB3, HTR2A, CDC20, PLK1, SERPINA1,
ENO3, RARA, PTK2, PRIM2, ATAD2, RAPGEF4, CTTN, COTL1, TCF7L2, FNBP1, CCS, KLF9, GCK, KRT18, VASP, ESR1, OPRK1, MAP1A, ABCB9, REST, MAGED1, SH3BGRL3, SRSF7, BET1L, SERPINA6,
IFI44, PCTP, BIN1, PMEPA1, SP3, ST13, TGFBR3, COL7A1, FCGR2A, GSTA5, EHHADH, ATP2B1, JAK2, HNF4A, HSPA4L, VNN1, CDO1, DUT, SDC2, EXO1, MYH6, ACSS2, H6PD, CCL19, RPA2,
ABHD4, NLRP3, E2F3, LIF, BECN1, AGPAT4, EIF1AX, TPST1, SBNO1, HDHD3, F7, NDRG2, DNAJC3, SLC1A5, DUSP4, GSTA4, ERCC1, HBB, GCNT2, SYNE1, HSD17B12, ACAA1, POLG, TPP1, GPT2,
SOX18, UQCRC1, AHR, TBX3, NOS1, PTRH1, SULT2A1, CD2AP, PRKCSH, HSPB3, RUVBL2, TOMM70, HPCAL4, DNAJC5, COPE, KAT6B, IFI30, CDCA7, HPN, SLC5A3, CLCN3, EIF1, ETFB, IFITM3, PABPC1,
GM2A, HAO2, NES, RACGAP1, CSF3, NR1H3, HRH1, STAT5A, CSTB, ASPM, LCAT, GLS, TH, TG, CAV2, SLIT2, KAT2B, HIGD1A, HRK, CAD, CCT3, ENPEP, DAP, GINS1, SUCLG1,
PRDX6, LGALS1, ACOX1, PPP2R5C, GPC4, SLC27A3, SNTG2, PLEKHA5, ECI2, KLF2, DHRS3, ACOT1, LAMB1, PC, TRIM2, DCK, YWHAQ, EMP3, SLC13A3, KRT7, MAP3K6, RPS27L, SLC40A1, GGT1, HLA-F,
SS18L2, ADCK5, ULBP2, SPATA2L, CHEK2, PSMD14, RGS8, MR1, PXDN, NPC1L1, LGALS9, MED13L, SUB1, DLST, SURF4, RFTN1, SLC16A2, MSH3, GOT1, KCNN2, GLRX, CCNF, AMACR, SESN1, RAC2,
EIF4G1, FCGR2B, PGRMC1, CYP19A1, OPRM1, INSR, HMMR, TCF4, HDC, IFIT1, IDI1, MBP, GRIN2B, TSC22D1, PTTG1, COX5A, PSMD12, ISYNA1, ANP32A, PRKACB, LCP1, CD8A, LAMC1, RPL13, BGN,
TMEM163, ITGB7, ABHD1, TNRC6A, SDHD, RPL21, USP3, PYCARD, CPT2, MYL9, EFNA1, MMP14, NRG1, DNAJC6, SNAPC5, POLR3D, TMEM64, GLB1L, ADCK2, EPOR, PLS3, TPO, NOCT, RAMP1, GFRA1,
GAS1, AQP1, FLT1, KIF2C, NMI, GTF2H5, MRAP, CASP12, GRIK2, WDR26, TCF7, NR4A2, KCNE2, SUCLA2, TIMM23, PALM2AKAP2, MAP2, DIO1, PRKCZ, TPD52L1, ACOX2, PEX11A, ZFP36L2, RAN, CD83,
ALAD, DYNLL1, NIT2, OLFML3, RACK1, CIDEC, DHRS7B, PSMC2, ACVR1B, CSRP2, IFIT2, SMC2, PEX11B, AP3S2, B3GALNT2, ETHE1, FLRT2, ABCB6, TMED9, AQP2, TRIM28, MAP3K4, NPTX2, EVL, ZMYND8,
DUSP3, HAO1, MMP7, STC2, BDKRB2, SLC2A2, KIFC1, CCL17, IGFBP7, PPL, ANKRD1, MELK, PA2G4, MT1X, ADRB3, SLC28A2, PSMD11, CDK2AP2, CSF2RA, NHERF2, NPAS2, UROD, FXYD1, NDUFB2, HMGN1,
KCNB1, E2F5, COX7A1, LACTB2, CFTR, LY6D, GJB2, HAL, ACKR3, P4HA1, USP2, CCL7, FLNB, MAN2B2, AMDHD2, SPPL2A, AFMID, SIRT4, REPS1, RNF152, ACP6, SYT13, GPR39, ABL1, SYT1,
PDXK, TUBA1C, CCKBR, CAMK2D, PSMA3, SEC31A, PLA2G1B, MYO1B, TNS1, SNAP25, SFXN2, SLC16A6, PSMC4, GRB2, TLR3, ACSL5, DPP3, AARS1, BAIAP2L1, ACSM3, STAG2, KDELR2, BHMT, ATM, PCSK9,
CDCA2, CKAP2, AHCY, BARD1, GNB1, SLC16A3, IL7, GSTT2, COL4A1, IL1R2, ATIC, CDC14B, TUBG1, NDUFA3, H2BC4, WNK1, UPB1, TENT5A, NRN1, KLF13, KLF11, AASS, GAS2, USP1, SELENOM,
HLA-A, LSM5, FXR2, IGSF3, CERS4, NIFK, FILIP1, AKAP7, SEMA4G, PDS5B, ROCK1, ERCC4, MT1E, WARS1, FBXO5, TCP1, MYH10, MUCL1, CACFD1, IL6ST, NUSAP1, ADCY6, SERPINB1, RGS10, CALCRL,
BDH2, EIF3C, STEAP1, GTPBP2, FABP4, DYNC1H1, CD93, ATP6AP2, C1QC, HTR3A, MX1, FABP2, CES3, PTPRF, MTR, ERN1, VDAC1, HSPH1, RPAIN, B4GALNT1, ISLR, ELMOD3, ELF2, IL15RA, CNOT7,
HPS1, CAMK2B, CPE, TSC2, PTGER2, MTTP, ANGPT1, MYD88, CSTA, ATP5MC3, CTPS1, PLAC8, ABHD5, HIBADH, GPLD1, MAPRE1, GAP43, SLC7A1, MAPKAPK2, PSAP, GRIN2C, SERPINF1, HAS2, TALDO1, FST,
SCN1B, PDPN, COX6C, NCEH1, PIGR, ARF4, CXCL12, NDUFAB1, MYO6, SRPX, ARAF, SLC8A1, MAP2K4, SLC6A8, IL3, HTRA1, CYP4F3, IGSF8, RNF125, G6PC3, MICB, REM2, GFRA3, METTL3, BTBD2,
KRT19, PIK3CA, DIPK1C, HCP5, MET, RND1, AXL, NFAT5, ZFP36L1, TACC3, APOA2, TRIP13, FMO3, ADRA1B, FKBP1B, SLC51B, AADAT, WDHD1, PTPN3, FZD5, PLXNA2, TRPV2, H1-10, SLC26A4, MAP1LC3A,
CYP7B1, ARNT, ACTC1, MGST2, MXD1, NEDD4L, TFPI, IFNGR1, SYT2, ZFPM2, LANCL1, OSBPL10, POLE4, LHX1, GTPBP1, PLXNB1, TRAFD1, NRAP, PLIN3, SLC25A16, PRR16, STYX, PPP3CB, SLC4A2, IL4R,
ACTR3, FUBP1, GNA12, NAV2, CMPK2, SLC38A4, MARCKSL1, CYLD, SON, OAF, TOPBP1, KCND2, TXN2, COL6A1, F2RL1, APOD, HMOX2, CRAT, THRSP, TGFB3, ATP7A, LRP1, RPL6, GPD2, SORD,
EIF5A, JPT1, PSMB7, EHMT2, SLC25A37, C1QBP, TCN2, PLK2, UBE2N, PKP2, PPM1B, ETFDH, HLA-G, NAPEPLD, BLOC1S6, CHKB, SLC22A23, DNAJC15, ZC3H13, ARHGAP45, ATP6V0B, PXK, CLCN7, CHDH, HCST,
SEPTIN8, RBM17, CD2, SOCS6, HUS1, S100A6, KEAP1, CSF1R, SC5D, PHLDA3, MMP10, PGAM1, NFIB, TUBB6, EFHD1, SULF1, DDX5, APRT, ARRB1, EI24, TRIB2, ATP2A1, KLKB1, RPS6KA2, CCT6A,
ALS2, GLS2, SLCO3A1, SRSF3, BLNK, PNPLA3, SEPHS2, HSD3B2, PPIA, MDH1, SHC1, ADORA2A, ELOVL6, DNMT1, TRPM6, SLCO4C1, SLC25A12, IL27RA, SH3BP2, HCK, ADCY7, UBE2L6, GAB1, LRRFIP1, MANBA,
SH3GL3, SUMF1, RAB24, TTL, NME4, MAPRE3, KLF15, IL17RB, NDUFC2, OSTC, L3MBTL3, LYPLAL1, ITGB4, CDCA3, REL, IDH2, IFIT3, CYP3A7, LEF1, ORM1, IGF2, TNFRSF1B, BLVRB, WNT5A, CIRBP,
ALCAM, HFE, FANCG, HNRNPA1, GART, FBP2, HSD17B11, HDAC4, CLIC1, ITIH4, NDUFV2, MFAP4, ARF1, DLC1, ARHGAP35, DIAPH1, TMEM267, UGT3A1, PAQR6, CXCR2, AQP4, CHN1, SLCO1B1, LILRB4, GSTM4,
DENND2B, ADCY8, DEXI, ULK2, SLC66A2, COPG1, TLK2, CYP2U1, STRIP2, ELMO1, GGCX, MBD3, SH3PXD2A, UNC5B, RIPK2, GNE, IFIH1, EIF3A, RHOU, BMP1, OPRL1, PON3, UQCRC2, IL16, CANX,
OPRD1, MCM6, PLA2G7, SLC31A1, ETS1, FAAH, DSC2, NASP, TSC1, TWIST1, LRG1, ARPC1B, PTPRK, CLDN7, CPEB1, CBLL1, PCBP4, NUS1, LHFPL2, CSTF2, SH3YL1, SLC25A24, NXN, PCBD1, FPR1,
LBP, NREP, SPTBN1, ENHO, NOTCH1, RSPRY1, ACBD7, ZFP36, FCER1G, PCSK6, GLIPR1, LY96, PDHB, EIF3B, TSHR, DBF4, CSNK1D, NDUFS1, SLC25A5, AGER, DMD, PRDX3, PHLDA1, UBA2, DCAF8,
CUX2, UBR4, HRG, ARPP21, COXFA4, ACOT9, SBSPON, TCEAL9, KLF3, MTFR1, DDX39B, CCNI, NCKAP1, WWC1, SNAP29, TM6SF1, NAA38, POLD3, PHLDB2, CNR1, NCF1, SMPD1, AURKB, MT1H, H2BC21,
TIMELESS, IRAK2, MBNL2, MT-CO2, SLC25A1, APLP2, SLC38A2, MAD2L1, SFN, DBI, HEXB, PON2, ADA, MVD, ACP5, GCH1, PBK, F10, RGN, SLC12A2, ACTN1, GPC1, NID1, HNMT, SLC4A1,
UBB, PIK3R3, IL10RA, FLCN, FBN2, KCNJ2, COL4A2, SLC22A12, CCNL1, ATP5MC1, GNG2, PJA2, SARAF, PPP1R15B, PPP2R5A, ISOC1, TIMM13, HNF1B, ERMP1, CES1, NFKB2, NEFM, SOX4, CST3, PROC,
GEMIN8, KCNK15, PPP4R2, NUDT12, PDE6A, ARHGAP9, CNNM4, ENO1, TMIE, C4B, NIBAN1, CHI3L1, KCNJ8, ERBB2, EPCAM, HSPB8, PTGDS, DGAT2, SLC25A15, ALG2, BCL2L13, DAPK2, ATOSA, BMP2K, USPL1,
LARP6, CORO1C, SLC15A4, PEX19, TMF1, SUV39H1, ZCCHC7, RRAGC, FAABTP, DEPTOR, HEBP1, SIVA1, SEMA4D, RAD17, RELB, FBP1, BOK, KYAT1, MSN, NME2, RAD23B, GDA, SLC25A10, VDAC2, SMAD7,
TIPARP, SQLE, PXN, SLCO1B3, ENTPD5, BDH1, CAST, PTPRD, FAH, BLM, FBL, HIF3A, MIR132, LIMK1, PABPN1, RFK, SEPTIN4, PABPC4, ART3, UBE2J1, CST7, TTLL11, TBL1X, TIFA, SEM1,
ANGEL2, PM20D2, PLCB1, TRPA1, ARC, SPDL1, ADORA3, PVALB, ANG, CCT2, PSME1, TXNRD2, LY6E, PCSK5, BAMBI, PRNP, MARS1, NDUFV1, GIPC1, SLA, PPAN, IGSF1, ACVR1, SALL1, SLC14A2,
TOB2, GGPS1, CLK4, TRIM22, PIN1, PIK3R2, GRIK5, GPRC5C, BORA, CTPS2, TSC22D2, DSG2, FA2H, MORF4L2, PDIA6, USP18, TMSB4X, ANXA6, SAA3P, CROT, BCAR1, IVNS1ABP, CD55, GSTM5, CBS,
UPK3A, USP12, PHKB, NPVF, PTPDC1, AIF1, YWHAB, CHKA, CDH11, TESK2, RYR2, KIF20B, ANGPT2, ESPL1, E2F2, GINS2, NPHS2, MIR133B, VWA5A, CD24, TMTC2, PLD1, AQP11, CD58, PLCG2,
RGS17, NDUFA13, PIP4K2A, CAPZB, CLN8, WNT5B, PBX2, ARRDC4, PLPP3, CNN2, DNAJC9, RPS14, ARL5B, IRF2, TNFRSF14, CIDEB, SSBP1, EEF2KMT, FAIM, SATB1, PANK1, CYP2A6, FKBP11, IGFALS, CCL22,
AK2, AKR1A1, PDE4DIP, SOX17, POLD1, PTK2B, TUBA4A, SLC17A6, THBD, MAPK4, CKS2, ACO1, MFN2, UQCRB, MMP16, IL17A, JDP2, CRIM1, PLXNB2, DUSP16, SCG2, LDHB, EIF2B4, DEDD2, VASN,
PAFAH1B3, SRPRB, PIPOX, MAP1B, CD59, NCAPH, IDH3A, CYP7A1, MUC16
